Organism: Mus musculus
Source: miEAA, miRTarBase mature

microRNAs (2):
- mmu-miR-124-3p
- mmu-miR-136-5p

microRNA set: Xrcc6
